PCDHB11
Homo sapiens, Harmonizome dataset Pathway Commons Protein-Protein Interactions

protocadherin beta 11. This gene is a member of the protocadherin beta gene cluster, one of three related gene clusters tandemly linked on chromosome five. The gene clusters demonstrate an unusual genomic organization similar to that of B-cell and T-cell receptor gene clusters. The beta cluster contains 16 genes and 3 pseudogenes, each encoding 6 extracellular cadherin domains and a cytoplasmic tail that deviates from others in the cadherin superfamily. The extracellular domains interact in a homophilic manner to specify differential cell-cell connections. Unlike the alpha and gamma clusters, the transcripts from these genes are made up of only one large exon, not sharing common 3' exons as expected. These neural cadherin-like cell adhesion proteins are integral plasma membrane proteins. Their specific functions are unknown but they most likely play a critical role in the establishment and function of specific cell-cell neural connections. [provided by RefSeq, Jul 2008] (NCBI Entrez Gene Database, 56125)

Link: http://www.ncbi.nlm.nih.gov/gene/56125
Set type: interacting protein
Association: protein-protein associations from low-throughput or high-throughput protein-protein interaction data
Measurement: association by data aggregation

Genes (14):
- CSNK2A1 (casein kinase 2 alpha 1)
- CSNK2A2 (casein kinase 2 alpha 2)
- CSNK2B (casein kinase 2 beta)
- CTNND1 (catenin delta 1)
- CTNND2 (catenin delta 2)
- EGFR (epidermal growth factor receptor)
- ERBB2 (erb-b2 receptor tyrosine kinase 2)
- ERBB3 (erb-b2 receptor tyrosine kinase 3)
- ERBB4 (erb-b2 receptor tyrosine kinase 4)
- FER (FER tyrosine kinase)
- FYN (FYN proto-oncogene, Src family tyrosine kinase)
- PTPN1 (protein tyrosine phosphatase non-receptor type 1)
- SRC (SRC proto-oncogene, non-receptor tyrosine kinase)
- UBC (ubiquitin C)
